recombinational repair (GO:0000725)
Homo sapiens, miEAA, GO Annotations indirect mature

microRNAs (124):
- hsa-miR-100-5p
- hsa-miR-1233-5p
- hsa-miR-124-3p
- hsa-miR-1255b-2-3p
- hsa-miR-1273h-5p
- hsa-miR-128-3p
- hsa-miR-1285-3p
- hsa-miR-1296-5p
- hsa-miR-1324
- hsa-miR-149-3p
- hsa-miR-16-2-3p
- hsa-miR-181b-5p
- hsa-miR-1915-3p
- hsa-miR-193b-3p
- hsa-miR-195-3p
- hsa-miR-196a-3p
- hsa-miR-2115-3p
- hsa-miR-218-2-3p
- hsa-miR-221-3p
- hsa-miR-2682-5p
- hsa-miR-26b-5p
- hsa-miR-2909
- hsa-miR-29b-1-5p
- hsa-miR-30b-3p
- hsa-miR-31-5p
- hsa-miR-3120-3p
- hsa-miR-3158-3p
- hsa-miR-3187-5p
- hsa-miR-324-3p
- hsa-miR-326
- hsa-miR-331-3p
- hsa-miR-34b-5p
- hsa-miR-361-5p
- hsa-miR-3689a-3p
- hsa-miR-3689b-3p
- hsa-miR-3689c
- hsa-miR-3927-5p
- hsa-miR-3942-5p
- hsa-miR-423-3p
- hsa-miR-4269
- hsa-miR-4446-3p
- hsa-miR-449c-5p
- hsa-miR-4514
- hsa-miR-4528
- hsa-miR-4692
- hsa-miR-4703-5p
- hsa-miR-4721
- hsa-miR-4726-3p
- hsa-miR-4728-5p
- hsa-miR-4742-5p
- hsa-miR-4793-3p
- hsa-miR-4796-3p
- hsa-miR-484
- hsa-miR-505-3p
- hsa-miR-506-5p
- hsa-miR-508-5p
- hsa-miR-5088-5p
- hsa-miR-5189-5p
- hsa-miR-520g-3p
- hsa-miR-520h
- hsa-miR-526b-5p
- hsa-miR-545-3p
- hsa-miR-545-5p
- hsa-miR-548a-5p
- hsa-miR-548ab
- hsa-miR-548ad-5p
- hsa-miR-548ae-5p
- hsa-miR-548ak
- hsa-miR-548am-5p
- hsa-miR-548ap-5p
- hsa-miR-548aq-5p
- hsa-miR-548ar-5p
- hsa-miR-548as-5p
- hsa-miR-548au-5p
- hsa-miR-548av-5p
- hsa-miR-548ay-5p
- hsa-miR-548b-5p
- hsa-miR-548bb-5p
- hsa-miR-548c-5p
- hsa-miR-548d-5p
- hsa-miR-548h-5p
- hsa-miR-548i
- hsa-miR-548j-5p
- hsa-miR-548k
- hsa-miR-548l
- hsa-miR-548o-5p
- hsa-miR-548w
- hsa-miR-548y
- hsa-miR-559
- hsa-miR-584-5p
- hsa-miR-612
- hsa-miR-615-3p
- hsa-miR-623
- hsa-miR-6501-3p
- hsa-miR-6504-3p
- hsa-miR-651-3p
- hsa-miR-6512-3p
- hsa-miR-661
- hsa-miR-671-5p
- hsa-miR-6715b-5p
- hsa-miR-6720-5p
- hsa-miR-6764-5p
- hsa-miR-6778-5p
- hsa-miR-6779-5p
- hsa-miR-6780a-5p
- hsa-miR-6785-5p
- hsa-miR-6799-5p
- hsa-miR-6840-3p
- hsa-miR-6860
- hsa-miR-6883-5p
- hsa-miR-6884-3p
- hsa-miR-7-5p
- hsa-miR-7106-5p
- hsa-miR-7153-3p
- hsa-miR-758-5p
- hsa-miR-766-3p
- hsa-miR-7703
- hsa-miR-7977
- hsa-miR-8054
- hsa-miR-877-3p
- hsa-miR-892c-5p
- hsa-miR-92a-2-5p
- hsa-miR-939-3p
- hsa-miR-941
